# ribonucleotide biosynthetic process

Organism: Homo sapiens
Source: Harmonizome dataset GO Biological Process Annotations 2015
Set type: biological process

The chemical reactions and pathways resulting in the formation of a ribonucleotide, a compound consisting of ribonucleoside (a base linked to a ribose sugar) esterified with a phosphate group at either the 3' or 5'-hydroxyl group of the sugar. (Gene Ontology, GO_0009260)

Genes (130):
PAICS, HPRT1, ATP5MC3, AK5, GUCY2C, AMPD2, SLC26A1, ATP6V0A1, AMPD3, TCIRG1, UPRT, NPR1, DMAC2L, CALCRL, SLC35B2, NME4, ADCY2, PPCS, ATP5F1E, NPPA, APRT, SLC25A13, ATIC, NME3, SURF1,
UPP2, ADCY5, PANK2, ADCY6, ATP6V0A2, DPYD, NME9, RAMP2, ADCY3, ATP5MC2, PAPSS1, NME6, DCAKD, GUCY1B1, AK2, CAD, ATP6V0A4, PRTFDC1, HTR2B, TGFB1, AMPD1, LDHC, RP2, UCN2, ATP5PF,
ATP5PD, PANK3, ADSS1, ACACB, UCK2, ATP5MGL, ATP5F1D, CMPK1, AK9, ADCY4, MT-ATP8, ACACA, VPS9D1, NME8, ATP5PB, GUCY2F, UCK1, CHCHD10, PAPSS2, ADCY1, CTPS1, PANK4, NPPC, GUCY1A2, ATP5F1C,
COASY, AK3, ATP5F1A, NME1, GMPS, ADCY10, NPR2, AK1, ADORA2A, PRKAG2, NPPB, TAAR1, GART, ADSS2, IMPDH2, ADSL, UMPS, ACOT7, SLC35B3, GUCA2B, GUK1, PRPS2, AQP1, DHODH, HTR2C,
ADCY8, PFAS, ATP5MG, GUCY1A1, ATP5F1B, ADCY9, NIPSNAP2, CTPS2, STOML2, MT-ATP6, RFK, PPAT, ATP5ME, IMPDH1, ATP5MF, UPP1, SLC26A2, PANK1, ATP5MC1, ADK, ADCY7, GUCY2D, NME7, UCKL1, NME5,
PKLR, ADM, PPCDC, ALDOA, ATP5PO

Link: http://amigo.geneontology.org/amigo/term/GO:0009260
